# Perlman syndrome

Organism: Homo sapiens
Source: GenCC gene-disease validity submissions

Genes (1):
- DIS3L2 (DIS3 like 3'-5' exoribonuclease 2): definitive (autosomal recessive, ClinGen) PMID:22306653 PMID:23486540; strong (autosomal recessive, Labcorp Genetics (formerly Invitae)) PMID:18780370 PMID:22306653; supportive (autosomal recessive, Orphanet) PMID:22306653; definitive (autosomal recessive, G2P) PMID:6093533 PMID:10508986; 1 more

Identifier: MONDO:0009965
